# poly(A)-specific ribonuclease activity

Organism: Nakaseomyces glabratus CBS 138
Source: Gene Ontology annotations
Aspect: molecular function
Evidence codes: IEA electronic annotation

Catalysis of the exonucleolytic cleavage of poly(A) to 5'-AMP.

Genes annotated directly (2):
- CAGL0H06149g: enables, IEA
- POP2 (CCR4-NOT core DEDD family RNase subunit POP2): enables, IEA

Identifier: GO:0004535
Synonyms: poly(A)-specific RNase activity
Parent terms: is a 3'-5'-RNA exonuclease activity
